GO term: regulation protein catabolic process at postsynapse
Species: Bos taurus
Database: Gene Ontology annotations
Description: Any process that modulates the frequency, rate or extent of the chemical reactions and pathways resulting in the breakdown of a protein at the postsynapse.
Identifier: GO:0140252
Parent terms: is a regulation protein catabolic process at synapse
Aspect: biological process
Evidence codes: IEA electronic annotation

Genes annotated directly (2):
- CUL3 (cullin 3): involved in, IEA
- EGLN1 (egl-9 family hypoxia inducible factor 1): involved in, IEA
